# ZNF814 (zinc finger protein 814)

Organism: Homo sapiens
Source: ChEA3 tissue library, heart
Content: genes co-expressed with the factor in samples of this tissue

Co-expressed genes (300):
SFSWAP, ATF7IP2, ANKRD40, SP3, SLC25A45, ZNF169, ZNF69, ZFPM2, TAL1, UBE3D, CENPO, ST6GAL2, MTRNR2L5, CD226, ZNF764, IRF2, PTMAP2, WDR55, ANKRD13C, HNF1A, FTH1P11, PTMAP5, KCNH1, C1orf210, AC005336.5,
SLC22A2, FAM110A, MTCO1P53, RPF2, KIAA0513, PCYT1B, GGA3, FLAD1, ANKHD1, NUAK2, XRN1, METTL13, VPS37C, HEXIM1, SRD5A3, XPO5, RAB3A, SAMHD1, ATF1, CDT1, SPTLC1, USP49, UBE2V2, RUFY1, BAIAP2L1,
RNF123, ADAMTSL2, SAP30BP, PMM2, RAB35, ARHGAP26, DRG1, SRSF4, DNTTIP2, ZMIZ1, PPA2, POLD1, TXLNA, KDM3A, CGRRF1, GTF2IRD2, SRSF1, MED13, CD68, MCM5, LCOR, FXYD5, ARFGAP2, SPPL2A, PTGS1,
ANKRD28, AC113404.1, LARP4B, CREBBP, B4GALT5, DGCR2, MAP3K5, PDS5A, PPP4R2, MTURN, GLB1, ISOC1, SMARCE1, SLIT2, NUMB, RIOK3, ARID1A, GSE1, ARPP19, CAMK2D, OGFRL1, CFAP68, TYRO3, DDX21, PKHD1L1,
U2AF2, ELOVL7, PCM1, CNOT1, WDR26, NDUFS6, MXD4, FTH1P10, ADIPOR1, GLUL, HSPA4, KDM5C, ZMYM2, DKC1, EIF3M, ARL6IP4, SDHC, MYLK, SLC44A2, RBM39, CAVIN2, COPB2, BTBD1, MLYCD, PARP1,
HELB, MDM4, ZBTB8B, KLRD1, MTRNR2L6, ZNF445, PLEKHJ1, HNRNPA1P54, NASP, ZNF141, RPS20P22, FAM227A, RBM8A, AC240274.1, AKR1B15, PCDHA4, SERINC3, ZNF483, ZNF462, ZNF552, CCDC122, ZNF708, NFIX, ERVW-1, RP11-536C10.3,
MTRFR, AGO3, TNRC6B, ZC3H11D, ZNF26, ZNF793, SLC60A2, AL023806.1, CTCFL, MPV17L, ZNF562, CCDC30, RP11-454F8.2, ILF3, IYD, PDE6A, SHISA9, CYB5R5, KMT2A, ZNF431, BCL2L14, RP11-169L17.3, RP11-397P13.6, C4BPB, SPATA6L,
ZNF519, ATAD2B, OR7D2, MTCO2P12, AC073333.1, TMEM213, H2AC12, TMEM212, ZNF587, PFN1P2, ZNF37BP, KYNU, SMG1P3, GSTO2, XRCC2, LINC02898, EFCAB6, KIF6, ARID2, ZNF430, TRAM1, ZNF788P, ZNF333, APOL4, ASB3,
CDKL5, UBN2, FAM221A, MAGEB10, SLC3A1, RP11-58E21.1, ITK, RP11-216N14.7, ZNF460, ZNF660, KMT2C, PSMD10P1, ZNF43, NOL9, MRPS17P1, NKTR, SIGLEC8, TBC1D32, KIAA2012, INO80D, ZNF714, RP11-474L11.5, ZNF426, OPRD1, PABPC1P11,
DICER1, ANKRD36C, RNFT2, POU5F2, BIRC6, AL365202.1, CA5A, NPFFR1, BDP1, RAB11FIP1P1, RP3-415N12.1, RBM28, SSTR2, EMC3-AS1, INTU, CHD6, WDFY3, MAK, CNKSR3, SYNE2, KIR3DX1, TMC2, AC124914.3, SAG, C8orf34,
SERBP1, ARL17B, C6orf163, NPAP1, ZDHHC15, SMG1P1, RP11-767N6.2, NPIPB4, UTRN, CIMIP5, ARGFXP2, ZNF429, CFAP221, TUT4, GPATCH2L, KAT6B, PRSS48, CSMD3, ZNF557, SMAD2, ZNF551, RP11-102M11.1, AL356289.1, ZNF721, UGT1A1,
ZNF852, PHB1P19, RP11-294O2.1, MBD5, SETD2, RP11-539G18.1, ZNF236, ZNF595, REV3L, TACC2, GYG2P1, CAP2P1, RP11-274B21.1, KCNB1, EFHC1, ERCC6L2, DDHD1, ESR2, ZNF493, IGFL4, TIGD1, HSPE1P13, ZNF268, AC079807.3, NIPBL
